Organism: Homo sapiens
Source: Probes & Drugs

Targets (10):
- ABCB1 (ATP binding cassette subfamily B member 1): cellular pActivity 4.41
- ABCG2 (ATP binding cassette subfamily G member 2 (JR blood group)): cellular pActivity 4.74
- ALDH1A1 (aldehyde dehydrogenase 1 family member A1): biochemical pActivity 5.85
- CYP3A4 (cytochrome P450 family 3 subfamily A member 4): biochemical pActivity 4.9
- KMT2A (lysine methyltransferase 2A): biochemical pActivity 5.0
- MEN1 (menin 1): biochemical pActivity 5.0
- OPRD1 (opioid receptor delta 1): biochemical pActivity 5.16
- OPRM1 (opioid receptor mu 1): biochemical pActivity 4.79
- P2RY2 (purinergic receptor P2Y2): biochemical pActivity 4.92
- PKM (pyruvate kinase M1/2): biochemical pActivity 6.02

Compound: TANGERITIN
